Organism: Homo sapiens
Source: GenCC gene-disease validity submissions

Genes (1):
- TSEN15 (tRNA splicing endonuclease subunit 15): moderate (autosomal recessive, Ambry Genetics); strong (autosomal recessive, Labcorp Genetics (formerly Invitae)) PMID:25558065 PMID:27392077; strong (autosomal recessive, PanelApp Australia) PMID:25558065 PMID:27392077; strong (autosomal recessive, G2P) PMID:27392077

Disease: pontocerebellar hypoplasia, type 2F
Identifier: MONDO:0014874
